microRNA set: dihydrotestosterone 17-beta-dehydrogenase activity (GO:0035410)
Species: Homo sapiens
Database: miEAA, GO Annotations indirect mature

microRNAs (2):
hsa-miR-155-5p, hsa-miR-98-5p
